Gene set: xanthine
Organism: Homo sapiens
Source: Harmonizome dataset GeneRIF Biological Term Annotations
Set type: biological term
Association: gene-biological term associations from literature-supported statements describing functions of genes
Measurement: association by literature curation
A purine nucleobase found in humans and other organisms. (Chemical Entities of Biological Interest Ontology, CHEBI_15318)

Genes (20):
- ENO2 (enolase 2)
- NT5E (5'-nucleotidase ecto)
- ADORA2B (adenosine A2b receptor)
- MPG (N-methylpurine DNA glycosylase)
- NCF1C (neutrophil cytosolic factor 1C (pseudogene))
- ADA (adenosine deaminase)
- NAT2 (N-acetyltransferase 2)
- NCF2 (neutrophil cytosolic factor 2)
- NOS3 (nitric oxide synthase 3)
- XDH (xanthine dehydrogenase)
- BTN1A1 (butyrophilin subfamily 1 member A1)
- MOCOS (molybdenum cofactor sulfurase)
- PON1 (paraoxonase 1)
- CYBA (cytochrome b-245 alpha chain)
- CYP2D6 (cytochrome P450 family 2 subfamily D member 6 (gene/pseudogene))
- CYP1A2 (cytochrome P450 family 1 subfamily A member 2)
- CTSS (cathepsin S)
- PNP (purine nucleoside phosphorylase)
- NOS2 (nitric oxide synthase 2)
- HPRT1 (hypoxanthine phosphoribosyltransferase 1)
